Organism: Caenorhabditis elegans
Source: WormEnrichr library Coexpression Predicted GO Biological Process 2018
Set type: genes predicted for the term from their co-expression with genes already linked to it

Genes (198):
aat-3, acn-1, acr-8, acy-1, acy-3, aex-3, afd-1, ajm-1, alg-1, apa-2, apb-1, apl-1, asd-2, atf-2, atgp-1, B0198.3, bicd-1, blmp-1, bus-8, C05C8.7, C14B9.2, C17H11.6, cdh-3, ced-11, ceh-20,
ceh-34, ceh-6, che-3, clec-78, col-76, crb-1, cst-1, cwn-1, cwn-2, D1005.2, daf-19, ddr-1, deb-1, dep-1, dgn-1, dlg-1, dma-1, dpy-2, dpy-23, dpy-7, dre-1, dsh-1, dyc-1, dys-1, ebax-1,
efn-2, egl-13, egl-15, egl-19, egl-30, egl-44, egl-46, elt-3, eps-8, exc-5, exc-7, F11E6.8, F14B4.1, F43B10.1, F47G4.4, frm-2, frm-3, ftt-2, gap-2, gid-2, gldi-7, grdn-1, grh-1, hbl-1, hlb-1,
hlh-30, hrpa-2, hsp-3, iff-2, ikb-1, jac-1, jmjd-3.1, jph-1, K02G10.5, kin-2, kin-20, kin-29, klc-2, ldb-1, let-19, let-2, let-4, let-653, let-805, lgc-27, lgl-1, lin-1, lin-17, lin-59, lit-1,
lrch-1, madd-2, madf-5, mca-2, mig-10, mig-15, mig-6, mps-2, mrp-1, myo-3, myrf-2, nab-1, nhl-1, nhr-25, nlg-1, nsy-1, nsy-4, pat-12, pat-2, pat-4, pdi-2, peb-1, pha-4, plx-2, pmk-3,
pptr-1, pros-1, ptp-3, ptr-1, ptr-4, ptrn-1, pxn-2, rgl-1, rhgf-2, rrc-1, sax-3, sdn-1, sdpn-1, sec-16A.2, sem-4, set-30, sfrp-1, shn-1, slo-1, slt-1, sma-9, smp-1, snf-1, snf-11, soc-2,
sor-1, spc-1, sqt-3, sup-12, sup-37, syd-1, syd-2, syg-1, syg-2, sym-2, T04B8.5, tag-343, tln-1, tlp-1, tni-1, tnt-3, toca-1, tpa-1, tsp-14, ttx-1, twf-2, twk-11, twk-31, uig-1, unc-112,
unc-115, unc-3, unc-36, unc-44, unc-5, unc-52, unc-53, unc-6, unc-68, unc-70, unc-73, unc-82, unc-83, unc-96, vab-10, vab-19, vab-3, Y67D8C.9, zag-1, ZC190.4, zfh-2, zfp-1, zoo-1

Gene set: muscle organ development (GO:0007517)
